Disease: pontocerebellar hypoplasia type 2C
Species: Homo sapiens
Database: Rat Genome Database disease ontology annotations
Description: A severe pontocerebellar hypoplasia that is characterized by progressive microcephaly, extrapyramidal dyskinesia, seizure and failure to thrive, has material basis in autosomal recessive inheritance of mutation in the TSEN34 gene.
Identifier: DOID:0060269
Synonyms: PCH2C; TSEN34-RELATED CONDITION
Parent terms: is a autosomal recessive disease; is a pontocerebellar hypoplasia type 2
Evidence codes: EXP inferred from experiment; IAGP association of genotype and phenotype

Genes annotated directly (1):
- TSEN34 (tRNA splicing endonuclease subunit 34): EXP from CTD; IAGP from ClinVar; IAGP from OMIM; 4 more
